Organism: Macaca mulatta
Source: Gene Ontology annotations
Aspect: biological process
Evidence codes: IBA biological aspect of ancestor; IEA electronic annotation; IMP mutant phenotype; ISS sequence or structural similarity

Genes annotated directly (3):
- FOXM1 (forkhead box M1): involved in, IEA; IBA
- KHDC3L (KH domain containing 3 like, subcortical maternal complex member): involved in, IMP PMID:33115731; IEA; ISS
- SLF2 (SMC5-SMC6 complex localization factor 2): involved in, IBA; IEA

Genes annotated directly: involved in, IEA (19):
- SPIDR (scaffold protein involved in DNA repair)
- SPIRE2 (spire type actin nucleation factor 2)
- SIRT6 (sirtuin 6)
- TIMELESS (timeless circadian regulator)
- RAD50
- DDX11 (DEAD/H-box helicase 11)
- DYRK1A (dual specificity tyrosine phosphorylation regulated kinase 1A)
- SLF1 (SMC5-SMC6 complex localization factor 1)
- SIRT1 (sirtuin 1)
- MRE11
- ATM (ATM serine/threonine kinase)
- UBE2V2 (ubiquitin conjugating enzyme E2 V2)
- AGER (advanced glycosylation end-product specific receptor)
- FMN2 (formin 2)
- SPIRE1 (spire type actin nucleation factor 1)
- UBE2N (ubiquitin conjugating enzyme E2 N)
- MGMT (O-6-methylguanine-DNA methyltransferase)
- WRAP53 (WD repeat containing antisense to TP53)
- NBN (nibrin)

Further genes annotated to more specific terms (49):
- WDR48 (WD repeat domain 48)
- RAD51AP1 (RAD51 associated protein 1)
- RUVBL2 (RuvB like AAA ATPase 2)
- SHLD1 (shieldin complex subunit 1)
- CREBBP (CREB binding protein)
- PRMT1 (protein arginine methyltransferase 1)
- RNF126 (ring finger protein 126)
- HELQ (helicase, POLQ like)
- PARP1 (poly(ADP-ribose) polymerase 1)
- MEAF6 (MYST/Esa1 associated factor 6)
- SETMAR (SET domain and mariner transposase fusion gene)
- UCHL3 (ubiquitin C-terminal hydrolase L3)
- PIAS4 (protein inhibitor of activated STAT 4)
- KAT5 (lysine acetyltransferase 5)
- RIF1 (replication timing regulatory factor 1)
- HDGFL2 (HDGF like 2)
- ACTB (actin beta)
- TRIM72 (tripartite motif containing 72)
- MORF4L1 (mortality factor 4 like 1)
- FANCB (FA complementation group B)
- WAS (WASP actin nucleation promoting factor)
- CYREN (cell cycle regulator of NHEJ)
- ERCC6 (ERCC excision repair 6, chromatin remodeling factor)
- EPC1 (enhancer of polycomb homolog 1)
- MRGBP (MRG domain binding protein)
- BRD8 (bromodomain containing 8)
- SMCHD1 (structural maintenance of chromosomes flexible hinge domain containing 1)
- MRNIP (MRN complex interacting protein)
- ACTR2 (actin related protein 2)
- PNKP (polynucleotide kinase 3'-phosphatase)
- PARP3 (poly(ADP-ribose) polymerase family member 3)
- KMT5B (lysine methyltransferase 5B)
- PRKDC (protein kinase, DNA-activated, catalytic subunit)
- YEATS4 (YEATS domain containing 4)
- MAD2L2 (mitotic arrest deficient 2 like 2)
- DMAP1 (DNA methyltransferase 1 associated protein 1)
- SKP2 (S-phase kinase associated protein 2)
- LOC114678803
- ING3 (inhibitor of growth family member 3)
- ARID2 (AT-rich interaction domain 2)
- MBTD1 (mbt domain containing 1)
- KMT5C (lysine methyltransferase 5C)
- ACTL6A (actin like 6A)
- EPC2 (enhancer of polycomb homolog 2)
- PELI1 (pellino E3 ubiquitin protein ligase 1)
- RUVBL1 (RuvB like AAA ATPase 1)
- EP400 (E1A binding protein p400)
- VPS72 (vacuolar protein sorting 72 homolog)
- MORF4L2 (mortality factor 4 like 2)

GO term: positive regulation of double-strand break repair
Any process that activates or increases the frequency, rate or extent of double-strand break repair.
Identifier: GO:2000781
Parent terms: is a positive regulation of DNA repair; is a regulation of double-strand break repair
Regulates: positively regulates double-strand break repair
Child terms with annotated genes: positive regulation of double-strand break repair via homologous recombination (41); positive regulation of double-strand break repair via nonhomologous end joining (13)
